FSHB (Homo sapiens): relations recorded in MSigDB transcription factor motif sets

FSHB has its expression controlled by AR; EGR2; KAT2B; ZEB1.